Ctnnd1
Mus musculus, miEAA, NPInter mature

microRNAs (16):
mmu-miR-1b-5p mmu-miR-302b-3p mmu-miR-302c-3p mmu-miR-329-3p mmu-miR-340-3p mmu-miR-344d-3p mmu-miR-344e-3p mmu-miR-362-3p mmu-miR-377-3p mmu-miR-410-3p mmu-miR-425-3p mmu-miR-465a-3p mmu-miR-466i-3p mmu-miR-489-3p mmu-miR-568 mmu-miR-664-3p
